protein heterotetramerization
Homo sapiens, Gene Ontology annotations

The formation of a protein heterotetramer, a macromolecular structure consisting of four noncovalently associated subunits, of which not all are identical.

Identifier: GO:0051290
Synonyms: protein heterotetramer assembly; protein heterotetramer biosynthesis; protein heterotetramer biosynthetic process; protein heterotetramer formation
Parent terms: is a protein tetramerization; is a protein heterooligomerization
Aspect: biological process
Evidence codes: IDA direct assay; IEA electronic annotation; ISS sequence or structural similarity

Genes annotated directly (16):
- HSD17B8 (hydroxysteroid 17-beta dehydrogenase 8): involved in, IDA PMID:25203508
- CPSF6 (cleavage and polyadenylation specific factor 6): involved in, IDA PMID:23187700
- CBR4 (carbonyl reductase 4): involved in, IDA PMID:25203508
- FARSB (phenylalanyl-tRNA synthetase subunit beta): involved in, IDA PMID:20223217
- PKD1 (polycystin 1, transient receptor potential channel interacting): involved in, IDA PMID:30093605
- GRIN2B (glutamate ionotropic receptor NMDA type subunit 2B): involved in, ISS
- PKD2 (polycystin 2, transient receptor potential cation channel): involved in, IDA PMID:30093605
- RRM2 (ribonucleotide reductase regulatory subunit M2): involved in, IEA
- NUDT21 (nudix hydrolase 21): involved in, IDA PMID:23187700
- KRT10 (keratin 10): involved in, IDA PMID:27595935
- CPSF7 (cleavage and polyadenylation specific factor 7): involved in, IDA PMID:23187700
- RRM1 (ribonucleotide reductase catalytic subunit M1): involved in, IEA
- KRT1 (keratin 1): involved in, IDA PMID:27595935
- FARSA (phenylalanyl-tRNA synthetase subunit alpha): involved in, IDA PMID:20223217
- GRIA3 (glutamate ionotropic receptor AMPA type subunit 3): involved in, IDA PMID:17989220
- GRIN1 (glutamate ionotropic receptor NMDA type subunit 1): involved in, ISS
